Set: adh1b
Organism: Homo sapiens
Source: Harmonizome dataset GeneRIF Biological Term Annotations
Set type: biological term
Association: gene-biological term associations from literature-supported statements describing functions of genes
Measurement: association by literature curation
alcohol dehydrogenase 1B (class I), beta polypeptide. The protein encoded by this gene is a member of the alcohol dehydrogenase family. Members of this enzyme family metabolize a wide variety of substrates, including ethanol, retinol, other aliphatic alcohols, hydroxysteroids, and lipid peroxidation products. This encoded protein, consisting of several homo- and heterodimers of alpha, beta, and gamma subunits, exhibits high activity for ethanol oxidation and plays a major role in ethanol catabolism. Three genes encoding alpha, beta and gamma subunits are tandemly organized in a genomic segment as a gene cluster. Two transcript variants encoding different isoforms have been found for this gene. [provided by RefSeq, Nov 2013] (NCBI Entrez Gene Database, 125)

Genes (10):
- TP53 (tumor protein p53)
- ADH4 (alcohol dehydrogenase 4 (class II), pi polypeptide)
- ADIPOQ (adiponectin, C1Q and collagen domain containing)
- ADH1A (alcohol dehydrogenase 1A (class I), alpha polypeptide)
- CYP2E1 (cytochrome P450 family 2 subfamily E member 1)
- ADH1B (alcohol dehydrogenase 1B (class I), beta polypeptide)
- ALDH1B1 (aldehyde dehydrogenase 1 family member B1)
- ALDH2 (aldehyde dehydrogenase 2 family member)
- ADH1C (alcohol dehydrogenase 1C (class I), gamma polypeptide)
- ADH7 (alcohol dehydrogenase 7 (class IV), mu or sigma polypeptide)
